Gene set: GOMF_DIACYLGLYCEROL_DEPENDENT_CALCIUM_INDEPENDENT_SERINE_THREONINE_KINASE_ACTIVITY
Species: Mus musculus
Database: MSigDB 2026.2.Mm, GO molecular function
Description: diacylglycerol-dependent, calcium-independent serine/threonine kinase activity
Exact source: GO:0004699

Members (5):
Prkci Prkce Prkcq Prkch Prkcd
